Murine hepatitis virus strain JHM: curated Gene Ontology annotations
Source: UniProt-GOA
Evidence codes: IDA direct assay; IMP mutant phenotype; ISS sequence or structural similarity

cysteine-type deubiquitinase activity (molecular function, GO:0004843)
- 1a (Replicase polyprotein 1a): enables, ISS

cysteine-type endopeptidase activity (molecular function, GO:0004197)
- 1a: enables, IMP PMID:10933699

methyltransferase cap1 activity (molecular function, GO:0004483)
- rep (Replicase polyprotein 1ab): enables, ISS

self proteolysis (biological process, GO:0097264)
- 1a: involved in, IDA PMID:10933699
